Organism: Homo sapiens
Source: TFLink, small- and large-scale evidence (part 2 of 3)

Targets, continued:
GPAT4 GPATCH2 GPATCH4 GPATCH8 GPBP1 GPBP1L1 GPC1 GPC3 GPC6 GPCPD1 GPD1L GPHRB GPI GPLD1 GPM6B GPN1 GPN2 GPN3 GPNMB GPR107 GPR108 GPR132 GPR137 GPR137B GPR146
GPR148 GPR15 GPR155 GPR157 GPR15LG GPR160 GPR161 GPR176 GPR19 GPR3 GPR35 GPR37 GPR39 GPR63 GPR68 GPR87 GPRC5A GPRC5B GPRC5C GPRIN1 GPRIN2 GPS2 GPSM1 GPSM2 GPSM3
GPT GPT2 GPX4 GPX5 GPX8 GRAMD1A GRAMD1B GRAMD1C GRAMD2B GRAMD4 GRAP2 GRB2 GRB7 GREB1 GREP1 GRHL1 GRHL2 GRHL3 GRHPR GRIA4 GRID2IP GRIFIN GRIK2 GRIK3 GRIK4
GRIN2A GRIN2B GRIN2C GRIN3A GRIN3B GRK1 GRK2 GRK4 GRK5 GRK6 GRM4 GRM7 GRN GRPEL1 GRPEL2 GRSF1 GRWD1 GRXCR2 GSAP GSDMA GSDMC GSDMD GSE1 GSK3A GSK3B
GSN GSPT1 GSR GSS GSTA3 GSTA4 GSTCD GSTK1 GSTM4 GSTO1 GSTP1 GSTZ1 GTF2A1 GTF2A2 GTF2B GTF2E1 GTF2E2 GTF2F2 GTF2H1 GTF2H2C GTF2H3 GTF2H4 GTF2I GTF2IRD1 GTF3A
GTF3C1 GTF3C2 GTF3C3 GTF3C4 GTF3C5 GTF3C6 GTPBP10 GTPBP2 GTPBP3 GTPBP4 GTPBP6 GTPBP8 GTSE1 GTSF1 GTSF1L GUCA1A GUCA2A GUCA2B GUCD1 GUCY1B1 GUF1 GUK1 GULP1 GUSB GVQW3
GXYLT1 GYG1 GYS1 GZF1 H1-0 H1-10 H1-2 H1-4 H2AC11 H2AC20 H2AC21 H2AC25 H2AC6 H2AX H2AZ1 H2AZ2 H2BC11 H2BC15 H2BC21 H2BC26 H2BC3 H2BC4 H2BC5 H2BC9 H3-3A
H3C1 H4C1 H6PD HAAO HACD2 HACD3 HACE1 HACL1 HACL2 HADH HADHA HADHB HAGH HAGHL HAND2 HAPLN2 HAPSTR1 HARS1 HARS2 HAS2 HASPIN HAT1 HAUS1 HAUS2 HAUS3
HAUS4 HAUS5 HAUS6 HAUS7 HAUS8 HAVCR2 HAX1 HBP1 HCAR1 HCCS HCFC1 HCFC1R1 HCFC2 HCLS1 HCN1 HCN2 HCN3 HCRTR1 HDAC1 HDAC10 HDAC11 HDAC3 HDAC4 HDAC5 HDAC6
HDAC7 HDAC8 HDDC2 HDDC3 HDGF HDHD2 HDHD3 HDHD5 HDIP1 HDLBP HEATR1 HEATR5A HEBP2 HECA HECTD1 HECTD3 HECTD4 HEG1 HELLS HELQ HELZ HELZ2 HEMGN HEMK1 HEMK2
HENMT1 HEPACAM2 HEPH HERC1 HERC3 HERC5 HERPUD1 HES1 HES4 HES6 HES7 HESX1 HEXA HEXD HEXIM1 HEXIM2 HEY1 HEYL HFM1 HGD HGFAC HGH1 HGS HHIP HIBADH
HIBCH HIF1AN HIGD1A HIGD2A HIGD2B HIKESHI HILPDA HINT1 HINT3 HIP1 HIP1R HIPK1 HIRA HIRIP3 HIVEP1 HJURP HJV HK1 HK3 HLA-DMA HLCS HLTF HM13 HMBOX1 HMBS
HMCES HMCN1 HMCN2 HMG20A HMG20B HMGA1 HMGA2 HMGB1 HMGB2 HMGCR HMGCS1 HMGN1 HMGN2 HMGN4 HMGXB3 HMGXB4 HMMR HMX3 HNF1A HNF4G HNMT HNRNPA0 HNRNPA1 HNRNPA1L3 HNRNPA2B1
HNRNPA3 HNRNPAB HNRNPC HNRNPD HNRNPF HNRNPH3 HNRNPK HNRNPL HNRNPLL HNRNPM HNRNPR HNRNPU HNRNPUL1 HNRNPUL2 HNRNPUL2-BSCL2 HOMER1 HOMER2 HOMER3 HOMEZ HOOK1 HOOK2 HOOK3 HOXA13 HOXA4 HOXA5
HOXA9 HOXB3 HOXB6 HOXB8 HOXB9 HOXC10 HOXC13 HOXC4 HOXC5 HOXC6 HOXC9 HOXD11 HOXD12 HOXD3 HP1BP3 HPCA HPCAL1 HPD HPDL HPF1 HPGD HPN HPS1 HPS3 HPS4
HPS5 HRAS HRC HRCT1 HROB HS1BP3 HS2ST1 HS6ST1 HS6ST2 HSBP1 HSCB HSD11B1L HSD11B2 HSD17B1 HSD17B10 HSD17B14 HSD17B4 HSD17B6 HSD17B8 HSD3B7 HSDL1 HSDL2 HSF1 HSF2BP HSF4
HSH2D HSP90AA1 HSP90AB1 HSP90B1 HSPA12A HSPA13 HSPA1A HSPA1B HSPA4 HSPA5 HSPA6 HSPA8 HSPA9 HSPB1 HSPB6 HSPB7 HSPB8 HSPB9 HSPBAP1 HSPBP1 HSPD1 HSPE1 HSPE1-MOB4 HSPG2 HTATIP2
HTD2 HTR1D HTR4 HTR5A HTR7 HTRA2 HTT HUS1 HUWE1 HYAL1 HYAL2 HYAL3 HYCC1 HYCC2 HYLS1 HYOU1 IAH1 IARS1 IBA57 IBTK ICA1 ICAM1 ICAM4 ICAM5 ICE1
ICE2 ICMT ID1 ID2 ID3 IDE IDH1 IDH2 IDH3A IDH3B IDH3G IDI1 IDO1 IER2 IER3 IER5 IFFO2 IFI16 IFI27L1 IFI30 IFIH1 IFIT2 IFITM10 IFITM2 IFITM3
IFNAR1 IFNGR1 IFRD1 IFRD2 IFT122 IFT140 IFT172 IFT20 IFT27 IFT38 IFT43 IFT46 IFT54 IFT56 IFT80 IFTAP IGBP1 IGF1 IGF1R IGF2BP1 IGF2BP2 IGF2BP3 IGFBP3 IGFBP5 IGFBP7
IGFL4 IGHD3-10 IGHD3-9 IGHE IGHMBP2 IGHV3-16 IGHV3-35 IGKC IGLV1-40 IGLV10-54 IGLV3-12 IGLV3-32 IGLV4-69 IGLV6-57 IGSF10 IGSF3 IGSF5 IGSF8 IGSF9 IGSF9B IK IKBIP IKBKG IKZF3 IKZF4
IKZF5 IL10RA IL10RB IL11RA IL12A IL12B IL13RA1 IL15 IL17B IL17RA IL17RB IL17RE IL18BP IL18R1 IL18RAP IL1R1 IL1RAP IL20 IL21R IL22RA2 IL23A IL24 IL2RB IL32 IL36G
IL38 IL40 IL4I1 IL4R IL5 IL5RA IL6R IL6ST IL9R ILDR1 ILF2 ILF3 ILK ILKAP ILRUN IMMP1L IMMT IMP4 IMPA1 IMPA2 IMPACT IMPDH1 IMPDH2 INAFM1 INCA1
INCENP INF2 ING1 ING2 ING3 ING4 ING5 INHA INHBB INKA1 INKA2 INO80 INO80B INO80B-WBP1 INO80C INO80E INPP4A INPP4B INPP5A INPP5B INPP5D INPP5E INPP5F INPP5J INPP5K
INPPL1 INSIG1 INSM2 INSR INSRR INTS1 INTS10 INTS11 INTS12 INTS14 INTS15 INTS2 INTS3 INTS4 INTS5 INTS6 INTS6L INTS7 INTS8 INTS9 INVS IP6K1 IP6K3 IPMK IPO11
IPO13 IPO4 IPO5 IPO7 IPO8 IPO9 IPPK IQANK1 IQCC IQCE IQCH IQCK IQCN IQGAP1 IQGAP2 IQSEC1 IRAG1 IRAK1 IREB2 IRF1 IRF2 IRF2BP1 IRF2BP2 IRF2BPL IRF3
IRF6 IRF9 IRGC IRGQ IRS1 IRS2 IRX2-DT IRX3 IRX4 IRX6 ISCA1 ISCA2 ISCU ISG15 ISG20L2 ISL2 ISLR2 ISOC1 ISOC2 IST1 ISY1 ISYNA1 ITCH ITFG2 ITGA2
ITGA3 ITGA5 ITGA7 ITGAV ITGAX ITGB1 ITGB1BP1 ITGB2 ITGB3BP ITGB4 ITGB5 ITGB6 ITGB7 ITGB8 ITGBL1 ITIH1 ITIH4 ITIH6 ITK ITLN2 ITM2B ITM2C ITPA ITPK1 ITPKA
ITPKB ITPKC ITPR1 ITPRID1 ITPRID2 ITPRIP ITPRIPL2 ITSN1 ITSN2 IVD IVL IVNS1ABP IWS1 IZUMO1 IZUMO4 JADE1 JADE2 JADE3 JAG1 JAG2 JAGN1 JAK1 JAK2 JAKMIP1 JARID2
JDP2 JKAMP JMJD1C JMJD4 JMJD6 JMJD8 JMY JOSD1 JOSD2 JPH1 JPH2 JPT1 JPT2 JRK JRKL JSRP1 JTB JUN JUNB JUND JUP KANK2 KANK3 KANSL1 KANSL2
KANSL3 KARS1 KAT14 KAT2A KAT5 KAT6A KAT6B KAT7 KATNA1 KATNAL1 KATNAL2 KATNBL1 KATNIP KAZALD1 KAZN KBTBD2 KBTBD3 KBTBD4 KBTBD6 KBTBD7 KCMF1 KCNA10 KCNA7 KCNAB2 KCNB1
KCNC3 KCNC4 KCND2 KCNE1 KCNE2 KCNF1 KCNG1 KCNG3 KCNG4 KCNH1 KCNH2 KCNH3 KCNH4 KCNH7 KCNH8 KCNIP2 KCNIP3 KCNJ16 KCNJ4 KCNJ6 KCNK13 KCNK5 KCNN1 KCNN3 KCNN4
KCNQ2 KCNT1 KCTD10 KCTD11 KCTD15 KCTD16 KCTD18 KCTD19 KCTD2 KCTD20 KCTD21 KCTD3 KCTD5 KCTD6 KCTD7 KCTD9 KDELR1 KDELR2 KDF1 KDM1A KDM1B KDM2A KDM3A KDM3B KDM4A
KDM4B KDM4D KDM5A KDM5B KDM5C KDM6A KDM6B KDM7A KDM8 KDSR KEAP1 KGD4 KHDC1 KHDC4 KHDRBS1 KHDRBS3 KHK KHNYN KIAA0040 KIAA0232 KIAA0319 KIAA0319L KIAA0513 KIAA0586 KIAA0753
KIAA0825 KIAA1143 KIAA1191 KIAA1217 KIAA1328 KIAA1586 KIAA1614 KIAA1671 KIAA1958 KICS2 KIDINS220 KIF11 KIF13A KIF15 KIF16B KIF17 KIF18A KIF1A KIF1B KIF1C KIF20A KIF20B KIF21A KIF21B KIF22
KIF26A KIF26B KIF2A KIF2C KIF3A KIF3B KIF4A KIF5B KIF9 KIFBP KIFC1 KIFC2 KIFC3 KIN KITLG KIZ KLC1 KLC4 KLF11 KLF13 KLF16 KLF2 KLF4 KLF6 KLF8
KLHDC10 KLHDC2 KLHDC3 KLHDC4 KLHDC7A KLHDC7B KLHDC8A KLHDC8B KLHDC9 KLHL10 KLHL11 KLHL12 KLHL17 KLHL18 KLHL20 KLHL22 KLHL23 KLHL24 KLHL25 KLHL26 KLHL27 KLHL36 KLHL38 KLHL41 KLHL8
KLHL9 KLK1 KLK10 KLK11 KLK12 KLK13 KLK15 KLK2 KLK8 KLRG1 KLRK1 KMO KMT2A KMT2B KMT2C KMT2D KMT2E KMT5A KMT5B KNG1 KNL1 KNOP1 KNSTRN KNTC1 KPNA1
KPNA2 KPNA3 KPNA4 KPNA5 KPNA6 KPNA7 KPNB1 KPTN KRABD1 KRABD2 KRABD3 KRABD5 KRAS KREMEN1 KREMEN2 KRI1 KRIT1 KRR1 KRT10-AS1 KRT13 KRT14 KRT15 KRT18 KRT19 KRT4
KRT40 KRT7 KRT77 KRT78 KRT79 KRT8 KRT80 KRT86 KRT9 KRTAP10-5 KRTAP10-6 KRTAP12-1 KRTAP2-3 KRTAP2-4 KRTAP3-1 KRTAP4-4 KRTAP4-5 KRTCAP2 KSR1 KTN1 KXD1 KY KYAT1 KYAT3 KYNU
L1CAM L2HGDH L3HYPDH L3MBTL1 L3MBTL2 LACTB2 LACTBL1 LAD1 LAG3 LAGE3 LALBA LAMA2 LAMA5 LAMB1 LAMB2 LAMB3 LAMC2 LAMC3 LAMP1 LAMTOR1 LAMTOR2 LAMTOR4 LAMTOR5 LANCL2 LAPTM4A
LARGE1 LARP1 LARP1B LARP4 LARP4B LARP7 LARS1 LARS2 LAS1L LASP1 LATS1 LATS2 LBH LBP LBX2 LCA5L LCLAT1 LCMT2 LCN12 LCN2 LCN6 LCN8 LCNL1 LCOR LCORL
LDAH LDB1 LDB3 LDHA LDHB LDHD LDLR LDLRAD4 LDLRAP1 LEFTY1 LEMD2 LEMD3 LENG1 LENG8 LEO1 LEPR LEPROT LETM1 LETM2 LETMD1 LFNG LGALS1 LGALS12 LGALS2 LGALS3
LGALS3BP LGALS8 LGALSL LGR6 LHCGR LHFPL5 LHPP LIAS LIAT1 LIFR LIG3 LIG4 LILRA2 LILRB3 LIMA1 LIMCH1 LIMD1 LIME1 LIMK2 LIMS1 LIMS2 LIN28A LIN37 LIN54 LIN7C
LIN9 LINC03043 LINGO1 LINS1 LIPH LIPT1 LITAF LLGL2 LLPH LMAN2 LMBR1 LMBR1L LMBRD1 LMBRD2 LMCD1 LMF1 LMF2 LMLN LMNA LMNB1 LMNTD2 LMO2 LMO4 LMTK2 LMTK3
LMX1B LNP1 LNPEP LNPK LNX1 LNX2 LOC102724159 LOC112694756 LOC114841037 LOC402624 LONP1 LONP2 LONRF1 LOXHD1 LOXL3 LOXL4 LPAR2 LPCAT3 LPCAT4 LPIN1 LPIN3 LPP LPXN LRATD1 LRATD2
LRBA LRCH3 LRCH4 LRFN4 LRFN5 LRIF1 LRIG2 LRMDA LRP1 LRP10 LRP11 LRP12 LRP2 LRP2BP LRP3 LRP6 LRPPRC LRR1 LRRC1 LRRC14 LRRC14B LRRC15 LRRC20 LRRC23 LRRC24
LRRC26 LRRC27 LRRC31 LRRC36 LRRC37A3 LRRC37B LRRC4 LRRC40 LRRC41 LRRC43 LRRC45 LRRC46 LRRC47 LRRC49 LRRC4C LRRC52 LRRC56 LRRC57 LRRC58 LRRC59 LRRC61 LRRC66 LRRC71 LRRC73 LRRC74B
LRRC75B LRRC8A LRRC8B LRRC8C LRRC8D LRRC9 LRRCC1 LRRD1 LRRFIP1 LRRFIP2 LRRTM3 LRSAM1 LRTOMT LRWD1 LSG1 LSM1 LSM10 LSM11 LSM12 LSM14A LSM14B LSM2 LSM3 LSM4 LSM5
LSM6 LSM7 LSM8 LSP1 LSR LTAP1 LTBP1 LTBP3 LTBP4 LTC4S LTK LTN1 LTO1 LTV1 LUC7L LUC7L2 LUC7L3 LUZP1 LXN LY6D LY6E LYAR LYL1 LYNX1 LYPD3
LYPD5 LYPD6B LYPLA2 LYPLAL1 LYRM4 LYRM7 LYSET LYSMD1 LYSMD3 LYST LYVE1 LYZ LZIC LZTFL1 LZTR1 LZTS3 M6PR MAB21L3 MAB21L4 MACC1 MACO1 MACROD1 MACROD2 MACROH2A1 MAD1L1
MAD2L1 MAD2L1BP MADCAM1 MADD MAEA MAF MAF1 MAFA MAFG MAFK MAG MAGEA12 MAGEA8 MAGEB2 MAGED1 MAGEF1 MAGI1 MAGI2 MAGI3 MAGIX MAGOH MAGOHB MAIP1 MAK16 MAL2
MALT1 MAMDC4 MAML1 MAML3 MAN1A2 MAN1B1 MAN2A2 MAN2B2 MAN2C1 MANBAL MANEAL MANF MANSC1 MAP1A MAP1LC3B MAP1LC3B2 MAP1LC3C MAP1S MAP2 MAP2K1 MAP2K2 MAP2K4 MAP2K5 MAP2K7 MAP3K1
MAP3K10 MAP3K11 MAP3K12 MAP3K13 MAP3K14 MAP3K2 MAP3K21 MAP3K3 MAP3K4 MAP3K5 MAP3K6 MAP3K7 MAP3K8 MAP3K9 MAP4 MAP4K1 MAP4K3 MAP4K5 MAP7 MAP7D1 MAPDA MAPK1 MAPK10 MAPK13 MAPK14
MAPK1IP1L MAPK3 MAPK7 MAPK8 MAPK8IP3 MAPK9 MAPKAP1 MAPKAPK2 MAPKAPK3 MAPKAPK5 MAPKBP1 MAPRE3 MAPT MARCHF10 MARCHF2 MARCHF3 MARCHF4 MARCHF5 MARCHF6 MARCHF7 MARCHF8 MARCKSL1 MARF1 MARK2 MARK3
MARK4 MARS1 MARS2 MASP1 MASP2 MAST1 MAST3 MAST4 MASTL MAT1A MAT2A MAT2B MATCAP1 MATCAP2 MATK MATN1 MATN2 MATR3 MAU2 MAVS MAX MAZ MB MB21D2 MBD2
MBD3 MBD3L1 MBD5 MBD6 MBLAC1 MBLAC2 MBNL1 MBOAT1 MBOAT2 MBP MBTD1 MBTPS1 MBTPS2 MCAM MCAT MCCC1 MCCC2 MCEE MCEMP1 MCF2L MCF2L2 MCFD2 MCM10 MCM2 MCM3
MCM3AP MCM4 MCM5 MCM7 MCM8 MCM9 MCMBP MCOLN1 MCPH1 MCRIP1 MCRIP2 MCRS1 MCUR1 MDC1 MDH1 MDH1B MDH2 MDK MDM2 MDM4 MDN1 MDP1 ME1 ME2 ME3
MEAF6 MEAK7 MECOM MECR MED1 MED11 MED12L MED13 MED14 MED15 MED16 MED17 MED18 MED19 MED20 MED22 MED23 MED24 MED25 MED26 MED27 MED29 MED30 MED4 MED8
MED9 MEF2A MEF2B MEF2C MEF2D MEGF8 MEGF9 MEI1 MEIG1 MEIKIN MEIOC MEIS1 MEIS2 MELK MELTF MEMO1 MEPCE MERTK MESD MESP1 MEST MET METAP1 METAP1D METAP2
METRN METTL13 METTL14 METTL15 METTL16 METTL17 METTL18 METTL21A METTL22 METTL23 METTL25 METTL25B METTL26 METTL27 METTL2B METTL3 METTL5 METTL8 METTL9 MEX3A MEX3B MFAP1 MFAP2 MFAP3 MFAP3L
MFAP4 MFF MFN1 MFN2 MFNG MFRP MFSD11 MFSD2B MFSD6 MFSD6L MFSD8 MGAT1 MGAT2 MGAT4A MGAT4B MGAT5 MGAT5B MGLL MGME1 MGP MGRN1 MGST1 MGST2 MGST3 MIA2
MIB1 MIB2 MICAL2 MICAL3 MICALL1 MICALL2 MICOS10 MICOS10-NBL1 MICOS13 MICU1 MICU2 MICU3 MID1 MID1IP1 MIDEAS MIDN MIEF1 MIEF2 MIEN1 MIER1 MIF MIF4GD MIGA1 MIGA2 MIIP
MIMS1 MINDY2 MINDY3 MINDY4 MINDY4B MINK1 MIOS MIOX MIPEP MIPOL1 MIR1915HG MIS12 MIS18A MIS18BP1 MISFA MISP MISP3 MITD1 MITF MIX23 MKKS MKLN1 MKNK1 MKNK2 MKRN1
MKRN2 MKRN3 MKS1 MLEC MLF2 MLH1 MLIP MLKL MLLT1 MLLT10 MLLT11 MLLT6 MLNR MLPH MLXIP MMAB MMACHC MMP10 MMP11 MMP15 MMP16 MMP19 MMP2 MMP23B MMP24
MMP24OS MMRN2 MMS22L MMUT MNAT1 MND1 MNMIP1 MNS1 MNT MNX1 MOAP1 MOB1A MOB1B MOB2 MOB3C MOB4 MOCOS MOCS2 MOCS3 MOGAT1 MOGAT2 MOGAT3 MOK MON1A MORC1
MORC2 MORC3 MORF4L1 MORF4L2 MORN1 MORN2 MORN3 MORN5 MOSMO MOSPD1 MOSPD2 MOSPD3 MOV10 MOV10L1 MPC1 MPC2 MPDU1 MPG MPHOSPH10 MPHOSPH6 MPHOSPH8 MPHOSPH9 MPI MPIG6B MPLKIP
MPND MPP7 MPPE1 MPRIP MPST MPV17 MPV17L2 MPZ MPZL1 MPZL3 MRAP2 MRAS MRFAP1 MRFAP1L1 MRGBP MRM1 MRM2 MRM3 MROH1 MROH2A MROH6 MROH7 MROH8 MRPL1 MRPL10
MRPL11 MRPL12 MRPL13 MRPL14 MRPL15 MRPL16 MRPL17 MRPL18 MRPL19 MRPL2 MRPL20 MRPL21 MRPL22 MRPL27 MRPL3 MRPL30 MRPL32 MRPL33 MRPL34 MRPL35 MRPL36 MRPL38 MRPL39 MRPL4 MRPL40
MRPL42 MRPL43 MRPL44 MRPL45 MRPL46 MRPL47 MRPL48 MRPL49 MRPL50 MRPL51 MRPL52 MRPL53 MRPL54 MRPL55 MRPL57 MRPL58 MRPL9 MRPS10 MRPS11 MRPS12 MRPS14 MRPS15 MRPS16 MRPS17 MRPS18A
MRPS18B MRPS18C MRPS2 MRPS21 MRPS22 MRPS23 MRPS24 MRPS25 MRPS26 MRPS27 MRPS28 MRPS30 MRPS31 MRPS33 MRPS34 MRPS35 MRPS5 MRPS7 MRPS9 MRRF MRS2 MRTFA MRTFB MRTO4 MS4A14
MS4A2 MS4A3 MS4A6E MS4A7 MSANTD2 MSANTD4 MSH2 MSH3 MSH5 MSH6 MSI2 MSL1 MSL2 MSL3 MSLNL MSMB MSMO1 MSRB2 MSS51 MST1 MST1R MSTO1 MSX1 MSX2 MT-ATP6
MT-ATP8 MT-CO3 MT-CYB MT-ND1 MT-ND2 MT-ND3 MT-ND4 MT-ND4L MT-ND5 MT-ND6 MT1B MT1F MT2A MTA1 MTA2 MTA3 MTAP MTARC1 MTARC2 MTBP MTCH1 MTCH2 MTCL2 MTDH MTERF1
MTERF3 MTERF4 MTF1 MTF2 MTFMT MTFP1 MTFR1 MTFR1L MTFR2 MTG1 MTG2 MTHFD1L MTHFD2 MTHFD2L MTHFR MTHFS MTHFSD MTIF2 MTIF3 MTLN MTMR10 MTMR12 MTMR14 MTMR2 MTMR3
MTMR4 MTMR9 MTNAP1 MTO1 MTOR MTR MTRES1 MTREX MTRF1 MTRF1L MTRFR MTRNR2L3 MTRR MTSS1 MTTP MTURN MTUS1 MTX2 MTX3 MUC1 MUC12 MUC19 MUCL1 MUCL3 MUL1
MUS81 MUTYH MVB12A MVB12B MVD MVK MVP MX1 MX2 MXD1 MXD3 MXD4 MXI1 MXRA5 MXRA7 MXRA8 MYADM MYBL1 MYBPC1 MYBPC3 MYBPH MYBPHL MYC MYCBP2 MYCBPAP
MYCL MYD88 MYDGF MYEOV MYF5 MYG1 MYH10 MYH7B MYH9 MYL11 MYL12A MYL12B MYL5 MYL6 MYL6B MYL7 MYLIP MYLK3 MYLK4 MYMK MYNN MYO10 MYO15A MYO15B MYO18A
MYO19 MYO1A MYO1H MYO5A MYO5C MYO6 MYO7A MYO9B MYOF MYOM3 MYORG MYPOP MYRF MYRIP MYSM1 MYZAP MZB1 MZF1 MZT2A MZT2B N4BP1 N4BP2 N4BP2L2 N4BP3 NAA10
NAA15 NAA16 NAA20 NAA30 NAA35 NAA38 NAA40 NAA50 NAA80 NAAA NAALADL1 NAALADL2 NAB2 NABP1 NABP2 NACA NACC1 NACC2 NADK NADK2 NADSYN1 NAE1 NAF1 NAGA NAGK
NAGLU NAGPA NAIF1 NALCN NANOS2 NANOS3 NANP NAP1L1 NAP1L4 NAPA NAPB NAPEPLD NAPG NAPRT NARF NARS1 NAT10 NAT9 NATD1 NAXD NAXE NBAS NBEAL2 NBL1 NBN
NBPF1 NBPF11 NBPF15 NBR1 NCAM1 NCAM2 NCAN NCAPD2 NCAPD3 NCAPG NCAPG2 NCAPH NCAPH2 NCBP1 NCBP2 NCBP2AS2 NCBP2L NCBP3 NCCRP1 NCDN NCEH1 NCF2 NCK1 NCKAP1 NCKAP5L
NCLN NCOA1 NCOA2 NCOA3 NCOA4 NCOA5 NCOA6 NCOA7 NCOR2 NCR3LG1 NCSTN NDC1 NDE1 NDEL1 NDFIP1 NDFIP2 NDOR1 NDRG1 NDRG2 NDRG3 NDRG4 NDST1 NDST2 NDUFA10 NDUFA11
NDUFA12 NDUFA13 NDUFA2 NDUFA3 NDUFA5 NDUFA6 NDUFA7 NDUFA8 NDUFA9 NDUFAB1 NDUFAF1 NDUFAF3 NDUFAF4 NDUFAF5 NDUFAF6 NDUFAF7 NDUFAF8 NDUFB1 NDUFB10 NDUFB2 NDUFB3 NDUFB4 NDUFB5 NDUFB6 NDUFB7
NDUFB8 NDUFB9 NDUFC1 NDUFC2 NDUFC2-KCTD14 NDUFS1 NDUFS2 NDUFS3 NDUFS4 NDUFS5 NDUFS6 NDUFS7 NDUFS8 NDUFV1 NDUFV2 NDUFV3 NEB NEBL NECAB2 NECAB3 NECAP1 NECAP2 NECTIN1 NECTIN2 NECTIN4
NEDD1 NEDD4L NEDD8 NEDD8-MDP1 NEIL3 NEK1 NEK2 NEK3 NEK4 NEK5 NEK6 NEK8 NEK9 NELFA NELFB NELFCD NELFE NEMF NEMP1 NEMP2 NET1 NETO2 NEU1 NEU4 NEURL2
NEURL3 NEURL4 NEUROD4 NF2 NFATC2 NFATC3 NFE2 NFE2L1 NFE2L2 NFE2L3 NFIA NFIC NFIL3 NFKB1 NFKB2 NFKBIA NFKBIB NFKBID NFKBIL1 NFKBIZ NFRKB NFS1 NFU1 NFX1 NFYC
NGDN NGEF NGLY1 NGRN NHEJ1 NHERF1 NHLRC1 NHLRC2 NHLRC3 NHSL3 NIBAN1 NIBAN2 NICOL1 NIF3L1 NIM1K NIN NINJ1 NINJ2 NINL NIP7 NIPA1 NIPA2 NIPAL2 NIPAL3 NIPBL
NIPSNAP1 NIPSNAP2 NIPSNAP3B NIT1 NKAIN1 NKAIN4 NKAP NKAPD1 NKD1 NKIRAS1 NKIRAS2 NKRF NKTR NKX6-1 NLE1 NLGN2 NLN NLRC4 NLRC5 NLRP1 NLRX1 NMBR NMD3 NME1 NME2
NME3 NME6 NME7 NMI NMNAT1 NMNAT3 NMRK1 NMT1 NMT2 NMU NMUR1 NNT NOA1 NOB1 NOBOX NOC2L NOC3L NOC4L NOD1 NOL10 NOL11 NOL12 NOL4L NOL7 NOL8
NOL9 NOLC1 NOM1 NOP10 NOP14 NOP16 NOP2 NOP53 NOP56 NOP58 NOS3 NOSIP NOTCH1 NOTCH2NLA NOTUM NOVA1 NOXA1 NOXO1 NPAS2 NPAT NPB NPC1 NPC2 NPDC1 NPEPL1
NPHP1 NPHP4 NPIPB2 NPIPB7 NPM1 NPM3 NPR1 NPR3 NPRL2 NPRL3 NPTX1 NPTX2 NPTXR NPW NPY5R NQO1 NQO2 NR0B2 NR1D1 NR1D2 NR1H2 NR1H3 NR2C1 NR2C2 NR2E1
NR2F1 NR2F2 NR2F6 NR4A1 NR4A2 NR4A3 NR6A1 NRAS NRBF2 NRBP1 NRDC NRDE2 NREP NRF1 NRG4 NRIP1 NRIP3 NRN1 NRN1L NRP1 NRSN2 NRTN NRXN2 NSA2 NSD2
NSD3 NSFL1C NSG1 NSL1 NSMAF NSMCE1 NSMCE2 NSMCE3 NSMCE4A NSRP1 NSUN3 NSUN4 NSUN5 NSUN6 NT5C NT5C2 NT5C3A NT5C3B NT5DC1 NT5DC2 NT5DC3 NT5DC4 NT5M NTAN1 NTAQ1
NTHL1 NTMT1 NTN4 NTNG2 NTRK1 NUAK2 NUB1 NUBP1 NUBP2 NUCB1 NUCB2 NUCKS1 NUCLEOLIN NUDC NUDCD1 NUDCD2 NUDCD3 NUDT1 NUDT13 NUDT15 NUDT16 NUDT16L1 NUDT17 NUDT18 NUDT19
NUDT2 NUDT21 NUDT22 NUDT3 NUDT4 NUDT4B NUDT5 NUDT6 NUDT8 NUDT9 NUF2 NUFIP1 NUFIP2 NUMA1 NUP107 NUP133 NUP153 NUP155 NUP188 NUP205 NUP210 NUP214 NUP37 NUP42 NUP43
NUP50 NUP54 NUP62 NUP62CL NUP85 NUP88 NUP93 NUP98 NUPR1 NUS1 NUSAP1 NUTF2 NUTM1 NVL NWD1 NWD2 NXF1 NXN NXPH1 NXPH3 NXPH4 NXT1 NXT2 NYAP1 NYNRIN
NYX OAS1 OAS3 OAT OAZ1 OAZ3 OBI1 OBSCN OBSCN-AS1 OBSL1 OC90 OCEL1 OCIAD1 OCLN OCRL ODAD1 ODAD3 ODAD4 ODC1 ODF2 ODR4 OFD1 OGA OGDH OGDHL
OGFOD1 OGFOD2 OGFOD3 OGG1 OGT OLR1 OMA1 ONECUT2 OOSP3 OPA1 OPA3 OPLAH OPRL1 OPTN OR10G7 OR13J1 OR14A2 OR2A25 OR2AT4 OR4K5 OR51H1 OR5AN1 OR5K3 OR6B1 OR7A5
OR8D1 ORAI1 ORAI3 ORC1 ORC2 ORC3 ORC5 ORC6 ORMDL1 ORMDL3 OS9 OSBP2 OSBPL10 OSBPL2 OSBPL5 OSBPL6 OSBPL8 OSBPL9 OSCAR OSGEP OSGEPL1 OSGIN1 OSGIN2 OSR1 OSR2
OST4 OSTF1 OTOA OTOP2 OTOR OTUB1 OTUB2 OTUD1 OTUD3 OTUD5 OTUD6B OTUD7B OTULIN OVCA2 OVOL2 OXA1L OXLD1 OXNAD1 OXSM OXSR1 OXT P2RX1 P2RX4 P2RX6 P2RY2
P2RY6 P3H1 P3H4 P4HA1 P4HA2 P4HB PA2G4 PAAF1 PAAT PABIR1 PABPC1 PABPC4 PABPC4L PABPN1 PACC1 PACS1 PACSIN1 PACSIN2 PADI4 PAF1 PAFAH1B1 PAFAH1B2 PAFAH1B3 PAFAH2 PAGE5
PAGR1 PAH PAICS PAIP1 PAIP2 PAK1 PAK1IP1 PAK2 PAK4 PAK6 PALB2 PALM PALM2AKAP2 PALM3 PALMD PALS1 PAM PAN2 PANK1 PANK2 PANK3 PANX1 PAOX PAPLN PAPOLA
PAPSS1 PAPSS2 PAQR3 PAQR4 PAQR7 PARD3 PARD3B PARD6A PARD6B PARK7 PARL PARN PARP1 PARP10 PARP12 PARP2 PARP3 PARP9 PARPBP PARS2 PARVB PASK PATJ PATL1 PATL2
PATZ1 PAWR PAX6 PAX9 PAXBP1 PAXIP1 PAXX PBK PBLD PBRM1 PBX1 PBX3 PBXIP1 PC PCBD2 PCBP1 PCBP2 PCBP4 PCCA PCCB PCDH1 PCDH12 PCDH7 PCDH8 PCDH9
PCDHB13 PCED1A PCED1B PCF11 PCGF1 PCGF2 PCGF3 PCGF5 PCID2 PCIF1 PCK1 PCK2 PCLAF PCLO PCM1 PCMTD1 PCMTD2 PCNA PCNP PCNT PCNX2 PCNX3 PCNX4 PCOLCE PCSK1N
PCSK2 PCSK4 PCSK5 PCSK6 PCSK7 PCSK9 PCTP PCYT1A PCYT2 PDAP1 PDCD1 PDCD10 PDCD11 PDCD1LG2 PDCD2 PDCD4 PDCD5 PDCD6 PDCD6IP PDCD7 PDCL PDCL3 PDE11A PDE12 PDE2A
PDE4A PDE4C PDE4D PDE6D PDE6G PDE7A PDE7B PDE8A PDE8B PDF PDGFB PDGFRA PDGFRB PDHA1 PDHB PDHX PDIA4 PDIA5 PDIA6 PDIK1L PDK1 PDK2 PDK3 PDK4 PDLIM1
PDLIM2 PDLIM3 PDLIM5 PDLIM7 PDPK1 PDPN PDPR PDRG1 PDS5A PDS5B PDSS1 PDSS2 PDXDC1 PDXK PDZD7 PDZD8 PDZD9 PDZK1 PEAK1 PEAK3 PEAR1 PEDS1 PEDS1-UBE2V1 PEF1 PEG10
PELI3 PELP1 PEMT PEPD PER1 PER2 PER3 PERP PET117 PEX1 PEX10 PEX11B PEX11G PEX12 PEX13 PEX14 PEX19 PEX2 PEX26 PEX3 PEX39 PEX5 PEX6 PEX7 PFAS
PFDN1 PFDN2 PFDN4 PFKFB2 PFKFB3 PFKM PFKP PFN1 PFN3 PFN4 PGAM1 PGAM5 PGAP2 PGAP3 PGAP4 PGBD2 PGBD3 PGBD4 PGC PGD PGF PGGT1B PGK1 PGLS PGLYRP2
PGM1 PGM2L1 PGM3 PGP PGPEP1 PGR PGRMC2 PGS1 PHACTR4 PHAF1 PHAX PHB1 PHB2 PHC1 PHC2 PHC3 PHETA1 PHF1 PHF12 PHF13 PHF14 PHF19 PHF20L1 PHF21A PHF23
PHF24 PHF3 PHF5A PHF6 PHF7 PHGDH PHIP PHKA2 PHKB PHKG2 PHLDA2 PHLDA3 PHLDB1 PHLDB2 PHOSPHO1 PHOSPHO2 PHOX2A PHPT1 PHRF1 PHTF1 PHTF2 PHYH PHYHIP PHYHIPL PHYKPL
PI16 PI4KA PI4KB PIANP PIAS2 PIAS3 PIAS4 PIBF1 PICALM PIDD1 PIERCE1 PIERCE2 PIEZO1 PIGB PIGBOS1 PIGC PIGF PIGG PIGK PIGL PIGM PIGN PIGO PIGP PIGR
PIGT PIGU PIGV PIGW PIGX PIGY PIGZ PIH1D1 PIH1D2 PIK3AP1 PIK3C2A PIK3C2B PIK3C2G PIK3CA PIK3IP1 PIK3R1 PIK3R2 PIK3R3 PIKFYVE PILRA PIM1 PIM2 PIM3 PIMREG PIN4
PINK1 PINX1 PIP PIP4K2A PIP5K1A PIP5K1B PIP5KL1 PIPOX PIR PISD PITPNA PITPNM1 PITX2 PIWIL4 PJA2 PJVK PKD1L2 PKD2 PKD2L2 PKHD1L1 PKIB PKIG PKM PKMYT1 PKN1
PKN2 PKN3 PKNOX1 PKP1 PKP2 PKP4 PLA2G15 PLA2G2A PLA2G2E PLA2G4B PLA2G4C PLA2G4D PLA2G4E PLA2G4F PLA2G6 PLA2G7 PLA2R1 PLAA PLAAT2 PLAAT3 PLAAT4 PLAAT5 PLAC1 PLAG1 PLAGL1
PLAGL2 PLAU PLAUR PLBD2 PLCB2 PLCB3 PLCB4 PLCD1 PLCD4 PLCG1 PLCG2 PLCH1 PLCL1 PLCXD2 PLD1 PLD3 PLD6 PLEC PLEK2 PLEKHA3 PLEKHA6 PLEKHA8 PLEKHB1 PLEKHB2 PLEKHD1
PLEKHF1 PLEKHF2 PLEKHG1 PLEKHG2 PLEKHG3 PLEKHG7 PLEKHH1 PLEKHH3 PLEKHJ1 PLEKHM1 PLEKHM3 PLEKHN1 PLET1 PLGRKT PLIN1 PLIN2 PLIN3 PLIN5 PLK2 PLK3 PLK4 PLK5 PLLP PLOD2 PLPBP
PLPP3 PLPP6 PLPPR3 PLS1 PLS3 PLSCR1 PLSCR3 PLXDC1 PLXNA3 PLXNA4 PLXNB1 PLXNB2 PLXNB3 PM20D2 PMEL PMEPA1 PMF1 PMM2 PMPCA PMPCB PMS2 PMVK PNISR PNKD PNKP
PNLIPRP3 PNMA3 PNMA8C PNMT PNN PNO1 PNPLA1 PNPLA2 PNPLA3 PNPLA4 PNPLA6 PNPLA7 PNPLA8 PNPO PNPT1 PNRC1 PNRC2 POC1B POC1B-GALNT4 PODXL POFUT1 POFUT2 POFUT3 POFUT4 POGK
POGLUT1 POGLUT2 POLA2 POLB POLD1 POLD2 POLD3 POLD4 POLDIP2 POLDIP3 POLE POLE3 POLE4 POLG POLG2 POLH POLI POLK POLM POLN POLR1A POLR1B POLR1C POLR1E POLR1F
POLR1G POLR2A POLR2B POLR2C POLR2D POLR2E POLR2G POLR2H POLR2I POLR2K POLR2L POLR2M POLR3A POLR3B POLR3C POLR3D POLR3E POLR3F POLR3K POLRMT POM121 POM121C POMGNT1 POMGNT2 POMP
POMT1 POMT2 PON2 POP1 POP4 POP5 POP7 POPDC2 POR PORCN POT1 POU2F1 POU2F3 POU3F1 PPA2 PPAN PPARD PPARGC1B PPAT PPCDC PPCS PPEF1 PPFIA1 PPFIA3 PPFIA4
PPFIBP2 PPHLN1 PPIA PPIB PPIC PPID PPIF PPIG PPIH PPIL2 PPIL3 PPIL4 PPIL6 PPIP5K2 PPM1A PPM1B PPM1D PPM1E PPM1F PPM1G PPM1H PPM1J PPM1L PPM1M PPM1N
PPME1 PPOX PPP1CA PPP1CB PPP1CC PPP1R10 PPP1R11 PPP1R12A PPP1R12B PPP1R12C PPP1R13B PPP1R13L PPP1R14A PPP1R14B PPP1R14D PPP1R15A PPP1R15B PPP1R16B PPP1R1B PPP1R1C PPP1R21 PPP1R26 PPP1R27 PPP1R35 PPP1R37
PPP1R3B PPP1R3D PPP1R3E PPP1R3F PPP1R7 PPP1R8 PPP1R9A PPP1R9B PPP2CA PPP2R1A PPP2R1B PPP2R2D PPP2R3B PPP2R3C PPP2R5A PPP2R5B PPP2R5C PPP2R5E PPP3CA PPP3CC PPP4C PPP4R1 PPP4R3A PPP4R3B PPP5C
PPP5D1P PPP6C PPP6R1 PPP6R3 PPRC1 PPT1 PPT2 PPTC7 PPWD1 PQBP1 PRADC1 PRAG1 PRAM1 PRAME PRCC PRCP PRDM1 PRDM10 PRDM11 PRDM15 PRDM2 PRDM4 PRDX1 PRDX2 PRDX5
PRDX6 PREB PRELID1 PRELID2 PRELID3A PRELID3B PREP PREX1 PRICKLE3 PRICKLE4 PRIM1 PRIMPOL PRKAA1 PRKAA2 PRKAB1 PRKAB2 PRKACA PRKACB PRKAG1 PRKAR2B PRKCD PRKCE PRKCG PRKCH PRKCI
PRKCQ PRKCSH PRKCZ PRKD1 PRKDC PRKG1 PRKN PRKRA PRKRIP1 PRLR PRMT1 PRMT2IP PRMT3 PRMT5 PRMT6 PRMT7 PRMT9 PRND PRNP PROB1 PROCA1 PROK1 PROKR1 PROM1 PROM2
PROP1 PRORP PROS1 PROSER1 PROSER2 PROSER3 PRP4K PRPF18 PRPF3 PRPF31 PRPF38A PRPF38B PRPF4 PRPF40A PRPF40B PRPF6 PRPF8 PRPH PRPS1 PRPSAP1 PRR11 PRR12 PRR14 PRR14L PRR15L
PRR3 PRR35 PRR5-ARHGAP8 PRR7 PRRC1 PRRC2A PRRC2B PRRC2C PRRG2 PRRT1 PRRT3 PRSS16 PRSS22 PRSS23 PRSS27 PRSS36 PRSS50 PRSS57 PRTFDC1 PRUNE1 PRXL2B PSAP PSAT1 PSCA PSD4
PSEN2 PSG11 PSG2 PSG4 PSG5 PSG7 PSG8 PSIP1 PSMA1 PSMA2 PSMA3 PSMA4 PSMA5 PSMA6 PSMA7 PSMB1 PSMB10 PSMB3 PSMB4 PSMB5 PSMB6 PSMB7 PSMC1 PSMC2 PSMC3
PSMC3IP PSMC4 PSMC5 PSMD1 PSMD10 PSMD11 PSMD12 PSMD13 PSMD14 PSMD2 PSMD3 PSMD4 PSMD5 PSMD6 PSMD7 PSMD8 PSMD9 PSME1 PSME2 PSME3 PSME3IP1 PSMF1 PSMG1 PSMG2 PSMG3
PSMG4 PSPH PSRC1 PSTK PTAFR PTAR1 PTBP1 PTBP3 PTCD1 PTCD2 PTCD3 PTDSS1 PTDSS2 PTEN PTER PTGDS PTGER4 PTGES2 PTGES3 PTGES3L PTGFRN PTGIR PTGR1 PTGR2 PTGR3
PTGS1 PTK2 PTK2B PTK6 PTK7 PTMA PTMS PTP4A2 PTP4A3 PTPA PTPDC1 PTPMT1 PTPN1 PTPN11 PTPN12 PTPN18 PTPN21 PTPN22 PTPN23 PTPN4 PTPN6 PTPN7 PTPRB PTPRF PTPRH
PTPRJ PTPRK PTPRM PTPRO PTPRS PTRH1 PTRH2 PTRHD1 PTS PTTG1 PTTG1IP PUDP PUF60 PUM1 PUM2 PUM3 PURA PURB PUS1 PUS10 PUSL1 PVALB PVR PWP1 PWWP2B
PWWP3A PXK PXMP2 PXMP4 PXN PXT1 PXYLP1 PYCR2 PYGM PYGO2 PYM1 PYROXD1 PYROXD2 PYURF QARS1 QKI QNG1 QPCTL QRICH1 QRSL1 QSER1 QSOX1 QTGAL QTMAN QTRT1
R3HCC1 R3HCC1L R3HDM1 R3HDM4 RAB10 RAB11A RAB11B RAB11FIP1 RAB11FIP2 RAB11FIP3 RAB11FIP5 RAB14 RAB17 RAB18 RAB19 RAB1A RAB1B RAB20 RAB21 RAB22A RAB24 RAB25 RAB26 RAB27A RAB27B
RAB2A RAB2B RAB30 RAB31 RAB32 RAB33B RAB34 RAB35 RAB37 RAB3A RAB3B RAB3D RAB3GAP1 RAB3GAP2 RAB3IL1 RAB3IP RAB40B RAB40C RAB42 RAB4A RAB4B RAB5A RAB5B RAB5C RAB5IF
RAB6A RAB7A RAB8A RABAC1 RABEP1 RABEP2 RABGAP1L RABGEF1 RABGGTA RABGGTB RABL3 RABL6 RAC2 RAC3 RACK1 RAD1 RAD18 RAD23A RAD23B RAD50 RAD51 RAD51AP1 RAD51AP2 RAD51B RAD51C
RAD51D RAD52 RAD54L RAD9A RAD9B RADIL RAE1 RAET1E RAF1 RAG1 RAI1 RAI14 RALA RALB RALBP1 RALGAPA1 RALGAPA2 RALGAPB RALGDS RALGPS1 RALGPS2 RALY RALYL RAMP1 RAN

Transcription factor: ESRRA (estrogen related receptor alpha)
